Organism: Homo sapiens
Source: DisGeNET, all sources
Class: Disease or Syndrome; Congenital Abnormality

Score below 0.1, mostly text-mined (7):
- HIF1A (hypoxia inducible factor 1 subunit alpha)
- MAPK3 (mitogen-activated protein kinase 3)
- TNF (tumor necrosis factor)
- MIRLET7E (microRNA let-7e)
- MIR23B (microRNA 23b)
- MIR486-1 (microRNA 486-1)
- MIR1260A (microRNA 1260a)

Disease: Acyanotic congenital heart disease
UMLS: C0265807
